# positive regulation of ATPase activity (GO:0032781)

Organism: Saccharomyces cerevisiae
Source: YeastEnrichr library GO Biological Process 2018
Set type: genes annotated to a Gene Ontology biological process

Genes (9):
- SPP2 (spliceosome ATPase-activating subunit SPP2)
- PAC1 (Pac1p)
- PMP1 (proteolipid ATPase)
- SQS1 (Sqs1p)
- DYN2 (dynein light chain)
- VFA1 (Vfa1p)
- SWA2 (auxilin-like protein SWA2)
- PAC11 (dynein intermediate chain)
- PMP2 (proteolipid ATPase)
